# IgE receptor activity

Organism: Canis lupus familiaris
Source: Gene Ontology annotations
Aspect: molecular function
Evidence codes: IBA biological aspect of ancestor; IEA electronic annotation

Combining with an immunoglobulin of the IgE isotype via the Fc region, and transmitting the signal from one side of the membrane to the other to initiate a change in cell activity.

Genes annotated directly (1):
- FCER1G (Fc epsilon receptor Ig): enables, IEA; IBA

Further genes annotated to more specific terms (2):
- FCER2 (Fc epsilon receptor II)
- FCER1A (Fc epsilon receptor Ia)

Identifier: GO:0019767
Parent terms: is a immunoglobulin receptor activity
Child terms with annotated genes: high-affinity IgE receptor activity (1); low-affinity IgE receptor activity (1)
